Methanosarcina thermophila TM-1: curated Gene Ontology annotations
Source: UniProt-GOA
Evidence codes: EXP inferred from experiment; IDA direct assay

CoB--CoM heterodisulfide reductase activity (molecular function, GO:0051912)
- hdrD (Dihydromethanophenazine:CoB--CoM heterodisulfide reductase subunit D): enables, EXP PMID:9654152; enables, EXP PMID:11034998
- hdrE (Dihydromethanophenazine:CoB--CoM heterodisulfide reductase subunit E): enables, EXP PMID:9654152; enables, EXP PMID:11034998

bicarbonate binding (molecular function, GO:0071890)
- MSTHT_0588 (Carbonic anhydrase): enables, IDA PMID:10924115

carbonate dehydratase activity (molecular function, GO:0004089)
- MSTHT_0588: enables, IDA PMID:8041719

cobalt ion binding (molecular function, GO:0050897)
- MSTHT_0588: enables, IDA PMID:10924115

sulfate binding (molecular function, GO:0043199)
- MSTHT_0588: enables, IDA PMID:10924115

zinc ion binding (molecular function, GO:0008270)
- MSTHT_0588: enables, IDA PMID:10924115
